# destabilized iron-sulfur cluster binding

Organism: Schizosaccharomyces pombe
Source: PomBase single-locus phenotype annotations

A molecular function phenotype in which occurrence of iron-sulfur cluster binding by a gene product (usually a protein) in a mutant is stabilized, i.e. interactions between the iron-sulfur cluster and the gene product do not last as long as in wild type under any given set of conditions. The affected gene product may be encoded by the mutated gene, or by a different gene.

Genes whose perturbation gives this phenotype (1):
- isa1 (Fe-sulfur protein Isa1): isa1-C180A (amino_acid_mutation, Not assayed or wild type, Enzyme assay data) PMID:11941510; isa1-C116A (amino_acid_mutation, Not assayed or wild type, Enzyme assay data) PMID:11941510; isa1-C182A (amino_acid_mutation, Not assayed or wild type, Enzyme assay data) PMID:11941510

Identifier: FYPO:0001711
Synonyms: decreased duration of iron-sulfur cluster binding; destabilised iron-sulfur cluster binding; destabilized iron-sulphur cluster binding
Parent terms: is a abnormal iron-sulfur cluster binding
